# zygomatic bone

Organism: Mus musculus
Source: Alliance of Genome Resources curated wild-type expression
Aspect: anatomical structure

Genes expressed here (1):
- Fgfr2 (fibroblast growth factor receptor 2): (TS25, RNA in situ) PMID:11274405

Identifier: EMAPA:25111
Parent terms: is a chondrocranium bone; part of chondrocranium
